regulation of opioid receptor signaling pathway
Sus scrofa, Gene Ontology annotations

Any process that modulates the frequency, rate or extent of opioid receptor signaling pathway.

Identifier: GO:2000474
Synonyms: regulation of opioid receptor signalling pathway
Parent terms: is a regulation of G protein-coupled receptor signaling pathway
Regulates: regulates G protein-coupled opioid receptor signaling pathway
Aspect: biological process
Evidence codes: IEA electronic annotation

Genes annotated directly (1):
- PPP1R9B (protein phosphatase 1 regulatory subunit 9B): involved in, IEA
